Organism: Mus musculus
Source: miEAA, miRTarBase mature

microRNAs (3):
- mmu-miR-703
- mmu-miR-340-5p
- mmu-miR-5101

microRNA set: Kif23
